# 465 min post first-cleavage Ce

Organism: Caenorhabditis elegans
Source: WormBase development annotations

The time period encompassing the 465th minute post first cleavage at 20 Centigrade with respect to Sulston's lineage tree.

Genes expressed at this stage: WBPaper00040986 (56):
- alr-1 (Homeobox ARX homolog alr-1)
- ama-1 (DNA-directed RNA polymerase II subunit RPB1)
- attf-4 (AT hook-containing protein attf-4)
- C25D7.10 (TPT domain-containing protein)
- C50F7.5 (Basic proline-rich protein)
- cdc-5L (Cell division cycle 5-like protein)
- ceh-16 (Homeobox protein engrailed-like ceh-16)
- ceh-21 (Homeobox protein ceh-21)
- ceh-41 (Homeobox domain-containing protein)
- ceh-43 (Homeobox domain-containing protein;Homeobox protein ceh-43)
- ceh-6 (Homeobox protein ceh-6)
- cep-1 (Transcription factor cep-1)
- cnd-1 (Neurogenic differentiation factor 1)
- dhhc-10 (Palmitoyltransferase)
- die-1 (C2H2-type domain-containing protein)
- dsl-1 (Delta-like protein dsl-1)
- egl-27 (Egg-laying defective protein 27;GATA-type domain-containing protein)
- egl-5 (Homeobox protein egl-5)
- elt-1 (GATA-type domain-containing protein;Transcription factor elt-1)
- elt-6 (Transcription factor elt-6)
- eor-1 (C2H2-type domain-containing protein;Zinc finger protein)
- F21D5.9 (C2H2-type domain-containing protein)
- fkh-4 (Forkhead box protein fkh-4)
- gadr-1 (pseudo)
- ges-1 (Gut esterase 1)
- glp-1 (glp-1/Notch intracellular domain)
- lin-26 (Transcription factor lin-26)
- lin-39 (Homeobox protein lin-39)
- lsy-27 (Zinc finger protein lsy-27)
- mab-5 (Homeobox protein mab-5)
- madf-10 (MADF domain-containing protein)
- mnm-2 (Zinc finger protein mnm-2)
- moe-3 (CCCH-type zinc finger protein moe-3)
- myrf-2 (Myelin regulatory factor homolog 2, N-terminal)
- nfyb-1 (Nuclear transcription factor Y subunit nfyb-1)
- nhr-171 (Nuclear receptor domain-containing protein)
- nhr-23 (Nuclear hormone receptor family member nhr-23)
- nhr-25 (Nuclear hormone receptor family member nhr-25)
- nhr-49 (NR LBD domain-containing protein;Nuclear hormone receptor family member nhr-49)
- nhr-68 (NR LBD domain-containing protein;Nuclear hormone receptor family member nhr-68)
- nhr-69 (Nuclear hormone receptor family member nhr-69)
- pal-1 (Homeobox protein pal-1)
- pgp-3 (Multidrug resistance protein pgp-3)
- pha-4 (Defective pharyngeal development protein 4)
- R144.3 (C2H2-type domain-containing protein)
- rad-54.L2 (Helicase ARIP4;Helicase ATP-binding domain-containing protein)
- rbm-26 (C3H1-type domain-containing protein;RRM domain-containing protein)
- saeg-2 (Suppressor of activated egl-4 protein 2)
- sdz-28 (BTB domain-containing protein)
- sup-37 (C2H2-type domain-containing protein)
- swsn-7 (ARID domain-containing protein;SWI/SNF chromatin remodeling complex subunit swsn-7)
- tbx-8 (T-box transcription factor tbx-8)
- tps-2 (Alpha,alpha-trehalose-phosphate synthase;Trehalose-6-phosphate phosphatase C-terminal domain-containing protein)
- ttx-3 (LIM/homeobox protein ttx-3)
- unc-130 (Forkhead box protein unc-130)
- zip-8 (bZIP transcription factor 8)

Identifier: WBls:0000576
Parent terms: is a occurrent; is a C. elegans life stage occurring during 2-fold embryo; part of 2-fold embryo Ce
